Phenotype: Autosomal dominant inheritance with maternal imprinting
Species: Homo sapiens
Database: Human Phenotype Ontology gene annotations
Description: A type of autosomal dominant inheritance involving a gene that is imprinted with maternal silencing.
Identifier: HP:0012275
Parent terms: is a Imprinted

Genes with this phenotype in their diseases (2):
- MKRN3 (makorin ring finger protein 3): precocious puberty, central, 2 (OMIM:615346)
- KANK1 (KN motif and ankyrin repeat domains 1): cerebral palsy, spastic quadriplegic, 2 (OMIM:612900)
